Organism: Homo sapiens
Source: TFLink, small- and large-scale evidence

Targets (1):
- HSPA4 (heat shock protein family A (Hsp70) member 4)

Transcription factor: CREG1 (cellular repressor of E1A stimulated genes 1)
